# primary biliary cholangitis

Organism: Homo sapiens
Source: Alliance of Genome Resources disease annotations
Evidence codes: IAGP association of genotype and phenotype; IDA direct assay; IEA electronic annotation; IEP expression pattern

A liver cirrhosis characterized by chronic and slow progressive destruction of intrahepatic bile ducts.

Associated genes (81):
- ABCA1 (ATP binding cassette subfamily A member 1): marker, IEP PMID:28660384
- ABCB4 (ATP binding cassette subfamily B member 4): implicated, IAGP PMID:18671305
- ABCC2 (ATP binding cassette subfamily C member 2): marker via orthology, IEA based on Abcc2 (Rno)
- ACE (angiotensin I converting enzyme): marker via orthology, IEA based on Ace (Rno)
- ACE2 (angiotensin converting enzyme 2): marker via orthology, IEA based on Ace2 (Rno)
- AGT (angiotensinogen): marker via orthology, IEA based on Agt (Rno)
- ALPG (alkaline phosphatase, germ cell): implicated via orthology, IEA based on PHO8 (Sce)
- ALPI (alkaline phosphatase, intestinal): implicated via orthology, IEA based on PHO8 (Sce)
- ALPL (alkaline phosphatase, biomineralization associated): implicated via orthology, IEA based on PHO8 (Sce)
- ALPP (alkaline phosphatase, placental): implicated via orthology, IEA based on PHO8 (Sce)
- AQP4 (aquaporin 4): marker via orthology, IEA based on Aqp4 (Rno)
- CA1 (carbonic anhydrase 1): implicated, IDA PMID:12806141
- CA2 (carbonic anhydrase 2): implicated, IDA PMID:12806141
- CCL5 (C-C motif chemokine ligand 5): marker, IEP PMID:15770052
- CCN2 (cellular communication network factor 2): marker via orthology, IEA based on Ccn2 (Rno)
- CD14 (CD14 molecule): marker, IEP PMID:21275501
- CD68 (CD68 molecule): marker, IEP PMID:21275501
- CDKN1A (cyclin dependent kinase inhibitor 1A): marker, IEP PMID:18456456
- CENPB (centromere protein B): implicated, IDA PMID:8911074
- COL1A1 (collagen type I alpha 1 chain): marker via orthology, IEA based on Col1a1 (Rno)
- CPEB1 (cytoplasmic polyadenylation element binding protein 1): marker via orthology, IEA based on Cpeb1 (Rno)
- CPEB4 (cytoplasmic polyadenylation element binding protein 4): marker, IEP PMID:26627607
- CTLA4 (cytotoxic T-lymphocyte associated protein 4): implicated, IAGP PMID:10782900; IAGP PMID:16584111; IAGP PMID:21594562
- CXCL8 (C-X-C motif chemokine ligand 8): marker, IEP PMID:21731723
- DAG1 (dystroglycan 1): marker via orthology, IEA based on Dag1 (Rno)
- DNASE1 (deoxyribonuclease 1): marker, IEP PMID:28263100
- ENTPD2 (ectonucleoside triphosphate diphosphohydrolase 2): marker, IEP PMID:15651265
- FAS (Fas cell surface death receptor): marker, IEP PMID:26429926
- FOXP3 (forkhead box P3): marker, IEP PMID:17158635
- GCH1 (GTP cyclohydrolase 1): marker via orthology, IEA based on Gch1 (Rno)
- HAMP (hepcidin antimicrobial peptide): marker via orthology, IEA based on Hamp (Rno) | marker, IEP PMID:19652645
- HHIP (hedgehog interacting protein): marker via orthology, IEA based on Hhip (Rno)
- HLA-DQA1 (major histocompatibility complex, class II, DQ alpha 1): implicated, IAGP PMID:15713222
- HMOX1 (heme oxygenase 1): marker via orthology, IEA based on Hmox1 (Rno)
- ICAM1 (intercellular adhesion molecule 1): marker, IEP PMID:11280567
- IFNG (interferon gamma): marker, IEP PMID:17158635
- IL10 (interleukin 10): marker, IEP PMID:17158635
- IL10RA (interleukin 10 receptor subunit alpha): marker via orthology, IEA based on Il10ra (Rno)
- IL12A (interleukin 12A): implicated, IAGP PMID:19458352; IAGP PMID:27175695; IAGP PMID:23433321
- IL12RB1 (interleukin 12 receptor subunit beta 1): marker, IEP PMID:23910013 | marker via orthology, IEA based on Il12rb1 (Rno)
- IL1B (interleukin 1 beta): marker, IEP PMID:21275501
- IL4 (interleukin 4): marker via orthology, IEA based on Il4 (Rno)
- IL6 (interleukin 6): marker, IEP PMID:21275501
- JAK2 (Janus kinase 2): implicated via orthology, IEA based on Jak2 (Rno)
- KRT18 (keratin 18): marker, IEP PMID:26110613
- LBR (lamin B receptor): implicated, IDA PMID:8550049; IAGP
- LEP (leptin): marker, IEP PMID:16093869
- LEPR (leptin receptor): marker, IEP PMID:16093869
- MAP3K14 (mitogen-activated protein kinase kinase kinase 14): implicated via orthology, IEA based on Map3k14 (Mmu)
- MAS1 (MAS1 proto-oncogene, G protein-coupled receptor): marker via orthology, IEA based on Mas1 (Rno)
- MIR21 (microRNA 21): marker, IEP PMID:28886078
- MIR223 (microRNA 223): marker, IEP PMID:28886078
- MMP13 (matrix metallopeptidase 13): marker via orthology, IEA based on Mmp13 (Rno)
- MMP2 (matrix metallopeptidase 2): marker via orthology, IEA based on Mmp2 (Rno)
- MMP3 (matrix metallopeptidase 3): marker via orthology, IEA based on Mmp3 (Rno)
- MMP9 (matrix metallopeptidase 9): marker via orthology, IEA based on Mmp9 (Rno)
- MSN (moesin): implicated via orthology, IEA based on Msn (Rno)
- MUC2 (mucin 2, oligomeric mucus/gel-forming): marker, IEP PMID:18507686
- NOS2 (nitric oxide synthase 2): marker via orthology, IEA based on Nos2 (Rno)
- NOS3 (nitric oxide synthase 3): marker via orthology, IEA based on Nos3 (Rno)
- NR1H4 (nuclear receptor subfamily 1 group H member 4): marker, IEP PMID:29968724
- NR3C1 (nuclear receptor subfamily 3 group C member 1): marker, IEP PMID:15635817
- NUP62 (nucleoporin 62): implicated, IDA PMID:12753810
- PDE5A (phosphodiesterase 5A): implicated via orthology, IEA based on Pde5a (Rno)
- PPARGC1A (PPARG coactivator 1 alpha): marker via orthology, IEA based on Ppargc1a (Rno)
- RELA (RELA proto-oncogene, NF-kB subunit): marker, IEP PMID:21275501
- REN (renin): marker via orthology, IEA based on Ren (Rno)
- RHOA (ras homolog family member A): marker via orthology, IEA based on Rhoa (Rno)
- ROCK2 (Rho associated coiled-coil containing protein kinase 2): marker via orthology, IEA based on Rock2 (Rno)
- RPS6KB1 (ribosomal protein S6 kinase B1): marker via orthology, IEA based on Rps6kb1 (Rno)
- SELL (selectin L): marker, IEP PMID:11280567
- SLCO1A2 (solute carrier organic anion transporter family member 1A2): marker via orthology, IEA based on Slco1a1 (Rno)
- SLCO1C1 (solute carrier organic anion transporter family member 1C1): marker via orthology, IEA based on Slco1c1 (Rno)
- SOD2 (superoxide dismutase 2): marker, IEP PMID:1682406
- STAT4 (signal transducer and activator of transcription 4): implicated, IAGP PMID:28395724; IAGP PMID:26084578; IAGP PMID:24648611
- TLR9 (toll like receptor 9): marker, IEP PMID:23026026
- TNF (tumor necrosis factor): marker, IEP PMID:9047083; IEP PMID:17158635; IEP PMID:21275501
- UTP4 (UTP4 small subunit processome component): implicated, IAGP PMID:12417987
- VDR (vitamin D receptor): implicated, IAGP PMID:15683428; IAGP PMID:19376604
- VEGFA (vascular endothelial growth factor A): marker, IEP PMID:26615570 | marker via orthology, IEA based on Vegfa (Rno)
- ZC3H12A (zinc finger CCCH-type containing 12A): implicated via orthology, IEA based on Zc3h12a (Mmu)

Shown not to apply (2):
- CTLA4 : not implicated, IAGP PMID:17482523
- STAT4 : not implicated, IAGP PMID:24648611

Identifier: DOID:12236
Synonyms: biliary cirrhosis; biliary liver cirrhosis; cholestatic cirrhosis; chronic nonsuppurative destructive cholangitis; obstructive liver cirrhosis; PBC
Parent terms: is a autoimmune disease of gastrointestinal tract; is a intrahepatic cholestasis; is a liver cirrhosis; is a primary immunodeficiency disease
